CHD1 CH12.LX mm9
Mus musculus, Enrichr library ENCODE TF ChIP-seq 2015

Set type: target genes near binding peaks of a transcription factor in ChIP experiments
Resource: http://genome.ucsc.edu/ENCODE/downloads.html

Genes (1999):
1110065P20Rik, 1300002E11Rik, 1600020E01Rik, 1600023N17Rik, 1700001G11Rik, 1700001G17Rik, 1700012D01Rik, 1700018L02Rik, 1700052K11Rik, 1700065D16Rik, 1810009A15Rik, 1810024B03Rik, 1810034E14Rik, 1810062O18Rik, 2010016I18Rik, 2210408F21Rik, 2310001H17Rik, 2310015A10Rik, 2310034G01Rik, 2310068J16Rik, 2410006H16Rik, 2610005L07Rik, 2810002D19Rik, 4632427E13Rik, 4921524J17Rik,
4921531C22Rik, 4930413G21Rik, 4930429B21Rik, 4930509E16Rik, 4930515G01Rik, 4930520O04Rik, 4930577N17Rik, 4930578M01Rik, 4930579G24Rik, 4931440J10Rik, 4931440P22Rik, 4933405D12Rik, 4933421O10Rik, 4933432I03Rik, 4933433G15Rik, 5031425F14Rik, 5031434O11Rik, 5430416N02Rik, 5730408K05Rik, 5830428M24Rik, 6230400D17Rik, 6530402F18Rik, 6820431F20Rik, 9330020H09Rik, 9330151L19Rik,
9330175E14Rik, 9330179D12Rik, A230020J21Rik, A330032B11Rik, A330035P11Rik, A430033K04Rik, A430093F15Rik, A630072M18Rik, A930003A15Rik, A930015D03Rik, A930024E05Rik, AA465934, Aagab, Abcd3, Abhd16a, Abhd17c, Acad8, Acadl, Acadm, Ccr10, Ackr3, Acsl5, Actr3, Acvr1b, Acy1,
Adam10, Adh5, Adnp2, Aebp2, AF357399, Aff1, Aff4, Afg3l1, Afmid, Ahcyl1, AI450353, AI506816, Aim2, Ak3, Ak4, Akirin1, Akna, Akr1a1, Akr1b10, Akr1c13, Akt1s1, Akt2, Aldh2, Aldh4a1, Alg5,
Alg8, Alkbh1, Alkbh2, Alpl, Altre, Amdhd1, Amigo2, Anapc1, Anapc13, Anapc16, Anapc2, Angptl6, Ankib1, Ankk1, Ankmy2, Ankrd13a, Ankrd17, Ankrd33b, Ankrd37, Ankrd50, Anln, Ano6, Anp32e, Ap3s1, Ap4b1,
Ap4m1, Ap4s1, Apbb1ip, Apc, Hap1, Apobr, Arf1, Arf4, Por, Arhgap21, Arhgap24, Arhgap25, Arhgap27os3, Arhgap35, Arhgdib, Arhgef11, Arhgef28, Arhgef6, Arhgef9, Arid1a, Arid1b, Arid3a, Arid3b, Arid5b, Arih1,
Arl14ep, Arl2, Arl5a, Arl6ip6, Arl8b, Arln, Arnt, Arpc4, Arpc5l, Asah1, Asb3, Ascc1, Ascl4, Ash2l, Asph, Astl, Atad1, Atad2, Atf3, Atf4, Atf6, Atf7, Atg101, Atg12, Atg16l2,
Atg2a, Atosa, Atp10d, Atp13a1, Atp1a1, Atp1b3, Atp2a3, Atp5f1a, Atp5mc3, Atp5mf, Atp5pd, Atp6v0c, Atp6v0c-ps2, Atp7a, Atp8a1, Atp8b2, Atpsckmt, Atrnl1, Atxn1, Atxn10, Atxn1l, Atxn7l1, Atxn7l3b, AU040972, Auh,
Aurkb, Aven, AW046200, B230217O12Rik, B2m, B3galnt2, Bahd1, Batf3, Bax, Baz1a, Baz1b, Baz2b, Bbc3, Bbx, BC003331, BC005537, BC035044, BC048644, BC055111, BC065397, Bcar3, Bcat1, Bccip, Bcl10, Bcl11a,
Bcl2a1a, Bcl2a1b, Bcl2a1d, Bcl2l11, Bcl3, Bcl6, Bclaf3, Bcr, Birc2, Birc3, Birc5, Birc6, Blk, Blnk, Bloc1s6, Bltp3b, Bmpr1a, Bmpr2, Bnip1, Bnip3, Bod1l, Bora, Bptf, Brat1, Brcc3,
Brd7, Btbd1, Btbd19, Btbd8, Btbd9, Btf3, Btf3l4, Btg1, Btg2, Btk, Btn1a1, Bzw1, Bzw2, C130036L24Rik, C1galt1c1, C530005A16Rik, Calm1, Calm3, Camk2d, Camk2n2, Canx, Capn7, Capza1, Capza2, Casp1,
Casp8, Casp9, Cbfa2t3, Cbfb, Cbl, Cbx3, Cbx4, Cby1, Ccdc122, Ccdc17, Ccdc28b, Ccdc38, Ccdc85c, Ccdc88c, Ccm2, Ccnd2, Ccng1, Ccnl1, Ccnt1, Ccrl2, Cct3, Cct4, Cct5, Cct6a, Cd151,
Cd164, Cd19, Cd24a, Cd274, Cd2ap, Cd300ld3, Cd300lf, Cd40, Cd47, Cd48, Cd79b, Cd80, Cd81, Cd9, Cdc14a, Cdc42se1, Cdc42se2, Cdc73, Cdca4, Cdca7, Cdca7l, Cdhr5, Cdipt, Cdk14, Cdk2ap1,
Cdk6, Cdk8, Cdkl4, Cdkn1a, Cdkn2c, Cdt1, Cebpg, Cenpe, Cenpn, Cenpp, Cep350, Cep63, Cep68, Cep72, Cep95, Cept1, Cers2, Cfap77, Cfl1, Cfl2, Cflar, Chac1, Chchd1, Chchd7, Chd9,
Chek1, Chic2, Chmp2b, Chmp3, Chmp7, Chst3, Chtf8, Chtop, Cipc, Cisd1, Cisd2, Cish, Cks1b, Cks2, Clec2i, Clic1, Clint1, Clip2, Clk1, Clk2, Cln3, Cln5, Cltc, Cmc2, Cmip,
Cnbd2, Cnih1, Cnot3, Cnot4, Cnot6, Cnpy3, Cntnap1, Cntrl, Commd3, Commd6, Cop1, Cops5, Coq8a, Coro1a, Coro7, Cox20, Cox7b, Cpeb2, Cpeb4, Cpne1, Crat, Creb1, Creb3, Crebbp, Crebzf,
Crim1, Crtc2, Csde1, Csf2rb2, Csgalnact1, Csnk1a1, Csnk1g1, Csnk2a1, Cspp1, Cstb, Cstf3, Ctla4, Ctps1, Ctse, Ctso, Cuedc2, Cul2, Cux1, Cwc27, Cxcr5, D16Ertd472e, D330041H03Rik, D930048N14Rik, Daam1, Dancr,
Dapp1, Dazap1, Dbp, Dcaf17, Dcaf4, Dcaf5, Dcaf8, Dclre1b, Dcp1b, Dcp2, Dcps, Dctpp1, Dcun1d1, Dcun1d3, Ddhd1, Ddias, Ddit3, Ddit4, Ddx39b, Ddx5, Ddx54, Ddx6, Dedd2, Dennd10, Dennd1b,
Dennd3, Dennd4b, Desi1, Det1, Dgat2, Dgcr2, Dgkg, Dhps, Dhrs3, Dhx15, Diaph1, Dip2b, Dis3l, Dap3, Dlst, Dmtf1, Dmxl2, Dnaaf1, Dnaja3, Dnajb14, Dnajb4, Dnajc10, Dnajc13, Dnajc14, Dnajc25,
Dock11, Dock2, Dock8, Dohh, Dok3, Dolk, Dot1l, Dpagt1, Dpm1, Dpp9, Dpysl2, Dr1, Dram2, Drc8, Dtl, Dtx3l, Dtymk, Dusp1, Dusp11, Dusp14, Dusp4, Dusp7, Dynlt1b, Dyrk3, E030011O05Rik,
E130317F20Rik, E230016M11Rik, E2f2, E330020D12Rik, Ebf1, Ebi3, Ech1, Echdc1, Eci1, Edf1, Eed, Eef1d, Eef1g, Eef2, Efcab11, Efl1, Ehbp1, Ehbp1l1, Eif1, Eif1a, Eif2ak3, Eif2ak4, Eif3a, Eif3b, Eif3j1,
Eif3j2, Eif4a1, Eif4b, Eif4e3, Eif4ebp1, Eif4ebp2, Eif4h, Eif5, Elf1, Elk4, Elovl7, Emc10, Emd, Eno2, Enoph1, Entpd1, Eogt, Ep300, Epb41l4aos, Epc1, Epha4, Epm2aip1, Epn1, Ercc4, Erlec1,
Erlin1, Ermp1, Ero1a, Erp29, Etfdh, Etohd2, Ets2, Etv1, Etv3, Ewsr1, Exosc8, Extl2, Extl3, Ezr, F730043M19Rik, Faah, Fah, Fam110a, Fam124b, Fam162a, Fam168b, Fam20b, Fam219b, Fam227a, Fam43a,
Fam53c, Fam89a, Fam98a, Fance, Fanci, Far1, Fbxl5, Fbxo33, Fbxo4, Fbxo5, Fbxw4, Fbxw7, Fchsd2, Fdxr, Fgd3, Fgf9, Fhip2a, Fignl1, Fip1l1, Fkbp15, Fkbp3, Fkbp7, Flcn, Fli1, Flvcr1,
Fmr1, Fmr1os, Fnbp1, Fnbp4, Fndc3a, Fnip1, Fos, Fosl2, Frat1, Frat2, Frmd6, Frmd8, Fsaf1, Ftl1, Fubp1, Fuca1, Fus, Fut1, Fut8, G2e3, G3bp1, G3bp2, Gabpb1, Gabpb2, Galnt1,
Galnt10, Galnt11, Galnt7, Ganab, Gapdh, Gapt, Garin5a, Gars1, Gart, Gas5, Gatad1, Gatb, Gbp2, Gbp3, Gbp4, Gbp5, Gbp8, Gbp9, Gcdh, Gdi2, Gem, Gemin2, Get3, Gfi1, Gga3,
Ggact, Ggta1, Gigyf2, Gimap1, Gimap3, Gimap5, Gimap6, Gins3, Gipc1, Git2, Gja1, Glb1, Glg1, Glo1, Glrp1, Glrx3, Glud1, Glul, Gm10433, Gm10548, Gm11696, Gm12250, Gm12522, Gm12669, Gm13363,
Gm13375, Gm14634, Gm15471, Gm15850, Gm16062, Gm16796, Gm17745, Gm19710, Gm20324, Gm20605, Gm2518, Gm38431, Gm4285, Gm4532, Gm4890, Gm5464, Gm5617, Gm6787, Gm6793, Gm6981, Gm7854, Gm9958, Gmnn, Gmps, Gnai2,
Gnb1, Gnb2, Gng3, Gnl3, Gnpat, Golga4, Gpatch2, Gpbp1, Gphn, Gpr132, Gpr15, Gpr155, Gpr171, Gpr174, Gpr18, Gpr34, Gpr55, Gpr65, Gpx4, Gramd1a, Gripap1, Grn, Gse1, Gstcd, Gstp1,
Gstt2, Gtf2b, Gtf2e2, Gtf2h1, Gtse1, H1f1, H1f2, H1f3, H1f4, H1f5, H2-Aa, H2-Ab1, H2-Eb1, H2-Eb2, H2-K1, H2-M3, H2-Q4, H2-Q6, H2-Q8, H2ac12, H2ac13, H2ac15, H2ac18, H2ac19, H2ac20,
H2ac21, H2ac22, H2ac8, H2ax, H2az1, H2bc12, H2bc13, H2bc15, H2bc18, H2bc21, H2bc22, H2bc4, H2bc6, H2bc8, H2bc9, H3c1, H3c10, H3c11, H3c13, H3c15, H3c2, H3c3, H3c4, H3c6, H3c7,
H3c8, H4c1, H4c12, H4c14, Hacd2, Hapstr1, Hax1, Hcfc1, Hcls1, Hdac1, Hdac2, Hdgf, Hectd1, Heg1, Herc1, Herc4, Herpud1, Hes1, Hes5, Hexim1, Hexim2, Hif1a, Hipk1, Hipk3, Hivep1,
Hivep2, Hmg20a, Hmga1, Hmga1b, Hmgb1, Hmgb2, Hmgn3, Hnmt, Hnrnpa3, Hnrnpab, Hnrnpc, Hnrnph3, Hnrnpll, Hnrnpu, Hnrnpul1, Hnrnpul2, Hook2, Hoxc4, Hp1bp3, Hpgds, Hprt1, Hps5, Hsd17b11, Hsd17b8, Hsdl1,
Hsp90aa1, Hsp90ab1, Hspa13, Hspa8, Hspa9, Hyal1, Hyal2, Hyi, Iars2, Ibtk, Icam1, Ier2, Ier3, Ifi203, Ifi211, Ifngr2, Ift140, Ift57, Ift80, Igtp, Ikbke, Ikzf3, Il10rb, Il12rb1, Il15,
Il2ra, Il2rg, Il4i1, Il6ra, Inava, Inf2, Ing5, Inka1, Ino80d, Ino80dos, Inpp5b, Inpp5d, Rif1, Insyn1, Ints12, Ints6, Ints6l, Ip6k1, Ip6k3, Ipo9, Iqch, Iqgap1, Irak2, Irak4, Irf1,
Irf4, Irf5, Irgm2, Isca1, Ist1, Itch, Itga3, Itgal, Itgav, Itm2b, Itm2c, Itpk1, Itpr2, Itsn1, Itsn2, Jade2, Jarid2, Jdp2, Jkamp, Josd1, Jpt1, Jpt2, Jpx, Jtb, Junb,
Jund, Kansl1, Kat14, Kat2b, Katnbl1, Kcnab2, Elk1, Kctd2, Kctd20, Kdelr1, Kdm4b, Kdm6b, Khdc4, Khnyn, Kidins220, Kif11, Kif13b, Kif18b, Kif21b, Kif23, Klf6, Klhdc2, Klhl42, Klhl7, Kmt2a,
Kmt2b, Kmt5a, Kpna2, Krit1, Ksr1, Lacc1, Lactb2, Lamtor2, Lamtor3, Lancl2, Laptm5, Larp4b, Lbh, Lbr, Ldb1, Ldha, Letm2, Lgr4, Lig3, Lin28b, Lin9, Litaf, Lmbrd2, Lmf2, Lmnb1,
Lnpep, Lnx2, LOC547349, Lockd, Lpin2, Lpxn, Lrch1, Lrch4, Lrig2, Lrp1, Lrp10, Lrpprc, Lrrc1, Lrrc41, Lrrc8d, Lsg1, Lsm14a, Lsm6, Lsp1, Ltap1, Ltb, Luc7l3, Luzp1, Lxn, Ly6a,
Ly75, Ly86, Ly96, Lyrm1, Lzic, Macir, Madd, Malt1, Manea, Map2k5, Map4k1, Map4k2, Map7d1, Mapk1, Mapk6, Mapk8ip3, MARC2, Marchf6, Marcks, Mark2, Mastl, Mat2a, Mavs, Mbd1, Mbd5,
Mblac1, Mblac2, Mbtd1, Mcm4, Mcm5, Mcm7, Mcmbp, Mcoln2, Mdc1, Mdm4, Mdp1, Med13, Med13l, Med14, Med15, Mef2b, Mef2d, Mepce, Metap1, Mettl21a, Mettl8, Mex3a, Mgrn1, Mgst2, Mia2,
Mideas, Miga1, Milr1, Mindy1, Minpp1, Mipol1, Mir148a, Mir1894, Mir1903, Mir191, Mir1931, Mir1949, Mir210, Mir3077, MIR3096B, Mir425, MIR5109, Mir5129, Mir5131, Mir5135, Mir5136, Mir707, Mir9-2, Mirlet7i, Mix23,
Mlec, Mlh1, MLL2, Mllt10, Mllt11, Mllt6, Mlst8, Mmaa, Atr, Mnt, Mocs3, Mgat2, Morc2a, Morf4l1, Morf4l2, Morrbid, Mospd3, Mplkip, Mppe1, Mpst, Mroh8, Mrpl1, Mrpl42, Mrpl44, Mrpl46,
Mrpl52, Mrpl58, Mrps11, Mrps16, Mrps27, Mrps7, Ms4a1, Msh6, Msn, Mst1, Msto1, Mta3, Mtcp1, Mtdh, Mterf1a, Mterf3, Mthfd2, Mthfs, Mthfsl, Mtmr14, Mtss1, Mttp, Mvb12b, Myb, Myh9,
Myl12a, Myl12b, Myo1g, Mzt1, N4bp2l1, N4bp3, Naa15, Naa16, Naa25, Nabp1, Naca, Nap1l4, Napepld, Nars1, Ncapg, Ncaph2, Ncf1, Ncoa2, Ncor2, Nde1, Ndfip1, Drg1, Ndst2, Ndufa13, Ndufaf3,
Ndufb11, Ndufb9, Ndufv3, Neat1, Necap1, Nfatc1, Nrf1, Nfe2l1, Nfe2l2, Nfil3, Nfya, Nhlrc3, Niban1, Ninj2, Nipbl, Nkap, Nktr, Nlrx1, Nmd3, Nmral1, Noct, Myc, Nol4l, Nol8, Nop2, Nop56,
Notch1, Nphp4, Nptn, Tec, Nr6a1, Nrp1, Nrros, Nucleolin, Nudt4, Nufip2, Nup188, Nxpe3, Oard1, Obi1, Ociad1, Oga, Ogfod2, Ogt, Oip5os1, Olfml3, Nrp, Id3, Orai3, Orc4, Orc6,
Orm1, Orm3, Ormdl1, Osbpl8, Otud7b, P4htm, Pabpc1, Pafah1b3, Pan3, Pank3, Pard6g, Parp1, Parp9, Particl, Pax5, Paxip1, Pbld2, Pbrm1, Pcbp1, Pcbp2, Pced1b, Pck2, Pcna, Pdcd2, Pdcd6ip,
Pdgfa, Pdia4, Pdik1l, Pdlim5, Pds5a, Pdss2, Per2, Pet117, Pex2, Pex39, Pfkp, Pfn1, Pgam1, Pgm2, Phf10, Phf19, Phf23, Phf6, Phgdh, Phip, Phka2, Phlda1, Phlda3, Phrf1, Phtf1,
Phtf1os, Phtf2, Phykpl, Pi4k2b, Picalm, Pidd1, Pigb, Pigbos1, Pigk, Pigl, Pigv, Pik3ap1, Pik3c2b, Pik3ca, Pik3cd, Pik3cg, Pik3r1, Pik3r3, Pimreg, Pip4k2b, Pip4p2, Pip5k1c, Pisd-ps1, Pisd-ps2, Pisd-ps3,
Pitpnc1, Pja1, Pkn1, Pknox1, Pla2g4a, Plag1, Plbd2, Plcg2, Plcl2, Pld4, Plekha2, Plekhf2, Plekhg3, Plscr2, Pltp, Plxna3, Pmaip1, Pml, Pms1, Pmvk, Pnn, Pnrc2, Pole2, Polg2, Polh,
Poli, Polr1a, Polr1d, Polr1g, Polr2a, Polr2i, Polr2l, Polr3g, Pom121, Pomp, Pou2af1, Ppa2, Ppan, Ppard, Ppfia3, Ppia, Ppm1g, Ppm1k, Ppm1l, Ppm1m, Ppp1cc, Ppp1r10, Ppp1r15b, Ppp1r18, Ppp1r2,
Ppp2cb, Ppp2r1b, Ppp3ca, Ppp3cb, Ppp3cc, Ppp4r1, Ppp5c, Ppt2, Pptc7, Pqbp1, Prc1, Prcp, Prdm1, Prdm2, Prdx2, Prdx4, Prdx6, Prep, Prim2, Prkca, Prkce, Prkci, Pkd1, Prkdc, Prkx,
Prmt2ip, Prmt6, Prorsd1, Proser1, Prpf38b, Prpf39, Prpf40a, Prps1l3, Prps2, Prr12, Prr5, Prrc2a, Prrg4, Prune1, Psapl1, Psip1, Psma5, Psma6, Psma7, Psmb8, Psmb9, Psme2, Psph, Psrc1, Ptbp1,
Ptcd2, Ptcd3, Ptdss1, Pter, Ptgr3, Ptk2b, Ptma, Ptov1, Ptp4a1, Ptpa, Ptpmt1, Ptpn1, Ptpn12, Ptpn22, Ptpn4, Ptpn9, Ptprc, Ptprcap, Ptprj, Pum1, Pus7l, Qrsl1, R74862, Rab11b, Rab26os,
Rab28, Rab33b, Rab39a, Rabgap1l, Rac1, Rac2, Rack1, Rad21, Raf1, Raly, Ramacl, Ran, Rapgef6, Rasgrp3, Rassf2, Raver1, Rb1cc1, Rbbp4, Rbbp6, Rbbp7, Rbl2, Rbm10, Rbm12, Rbm25, Rbm3,
Rbm33, Rbm3os, Rbm43, Rbm5, Rbm6, Rbm7, Rbmxl1, Rbpms, Rc3h1, Rcbtb1, Rcc2, Rcsd1, Rell1, Rere, Retreg3, Rev3l, Rflnb, Rfxap, Rgl2, Rhbdd3, Rheb, Rhob, Rhobtb2, Rhoh, Ribc1,
Rilpl2, Rassf4, Riox1, Rita1, Rlim, Rmdn2, Rmnd5a, Rnase2b, Rnase6, Rnasek, Rnf10, Rnf103, Rnf111, Rnf123, Rnf13, Rnf146, Rnf149, Rnf157, Rnf19a, Rnf2, Rnf31, Rnf34, Rnf4, Rnf44, Rnls,
Rnpep, Rnps1, Rock2, Rpe, Rpl10a, Rpl13a, Rpl14, Rpl15, Rpl17, Rpl19, Rpl21, Rpl22, Rpl22l1, Rpl27a, Rpl28, Rpl34, Rpl34-ps1, Rpl36, Rpl36al, Rpl36a, Rpl37, Rpl39, Rpl6, Rpl8, Rplp0, Rplp1,
Rpn2, Rprd2, Rps10, Rps11, Rps13, Rps15a, Rps16, Rps18, Rps20, Rps26, Rps27l, Rps29, Rps3a1, Rps4x, Rps9, Rpsa, Rrad, Rrm1, Rrm2, Rsbn1l, Rsf1, Rsph3a, Rsrc1, Rsrp1, Rtn4ip1,
Rufy1, Runx3, Rxrb, Rybp, S100a11, Sack1g, Sacm1l, Samhd1, Sars1, Sash3, Sass6, Saxo2, Scaf11, Scaf4, Scaf8, Scand1, Scarb2, Scd1, Scd2, Scfd1, Scn4b, Scpep1, Sct, Scyl1, Sdhaf1,
Sdr39u1, Sec14l1, Sec16a, Sec16b, Sec23a, Sec24b, Sec24d, Sec61a2, Seh1l, Selenot, Selenow, Selplg, Sephs2, Septin11, Serbp1, Sesn2, Setd2, Setd3, Setd7, Wbp4, Sf3b1, Sf3b4, Sft2d2, Sh2d3c, Sh3gl1,
Sh3pxd2b, Sh3rf1, Shc1, Shld2, Siah1b, Sigmar1, Sinhcaf, Six1, Ski, Skida1, Skp2, Slbp, Slc10a7, Slc16a1, Slc16a3, Slc1a4, Slc20a1, Slc22a15, Slc25a51, Slc2a1, Slc2a6, Slc30a4, Slc30a5, Slc30a7, Slc31a1,
Slc35a1, Slc35a2, Slc35a3, Slc35b2, Slc35d1, Slc35e2, Slc38a2, Slc39a1, Slc39a4, Slc39a7, Slc72a1, Slc7a1, Slc7a5, Slc7a6, Lat2, Slco5a1, Slfn10, Slfnlnc, Slirp, Slk, Slmap, Sltm, Smarca5, Smarce1, Smc1a,
Smc3, Smc4, Smcr8, Smg1, Smg7, Smim15, Smndc1, Snapin, Snhg12, Snhg26, Snhg4, Snhg5, Snhg8, Snora16a, Snora24, Snora26, Snora28, Snora3, Snora44, Snora61, Snora65, Snora69, Snora70, Snora74a, Snora81,
Snord104, Snord110, Snord12, Snord2, Snord22, Snord32a, Snord37, Snord38a, Snord45b, Snord45c, Snord47, Snord49a, Snord49b, Snord58b, Snord65, Snord72, Snord73b, Snord87, Snord93, Snord99, Snrnp200, Snrnp35, Snrpb, Snw1, Snx14,
Snx20, Snx6, Snx8, Snx9, Sod1, Sod2, Son, Sp110, Sp140, Sp140l1, Sp140l2, Sp3, Spata17, Spcs3, Spi1, Spopl, Spred1, Sqstm1, Add1, Srek1ip1, Srf, Srp72, Srpk2, Srrt, Srsf1,
Srsf2, Srsf3, Srsf4, Ss18, Ss18l1, Ssh2, Ssna1, Ssr3, Ssrp1, St3gal2, St3gal6, St7, St7l, Stag2, Stard3nl, Stard5, Stat5a, Steep1, Stk24, Stk35, Stk35os1, Stk40, Stx11, Stxbp5, Sucla2,
Suco, Sugt1, Sumo1, Sumo2, Supt16, Supt20, Sv2a, Syk, Syn1, Syn3, Syngr2, Sytl1, Syvn1, Tacc1, Taco1, Tada3, Taf15, Taf4, Taf5, Tagln2, Tank, Tap1, Tap2, Tapt1, Tardbp,
Tatdn1, Tbc1d15, Tbc1d17, Tbc1d24, Tbc1d9, Tbcb, Tbpl1, Tbrg3, Tbrg4, Tbx15, Tceanc2, Tcf4, Tcp11l2, Tcp11x2, Tdp1, Tdrd3, Tent2, Tent5a, Tent5c, Terc, Tesk2, Tet2, Tex10, Tex13b, Tex30,
Tfdp1, Tfrc, Thap2, Them6, Thoc7, Thrap3, Thumpd3, Thyn1, Ticam1, Tigd5, Tigit, Timeless, Timm17b, Tk1, Tkt, Tlk1, Tlk2, Tln1, Tlr4, Tlr7, Tm9sf2, Tma16, Tmco1, Tmem116, Tmem131,
Tmem165, Tmem168, Tmem179b, Tmem192, Tmem198b, Tmem222, Tmem260, Tmem33, Tmem59, Tmem69, Tmem70, Tmf1, Tmpo, Tmppe, Tmsb4x, Tnfrsf14, Tnfrsf8, Tnrc18, Tob2, Top3a, Tor1aip1, Tor3a, Tpgs1, Tpi1, Tpm4,
Tpr, Tpt1, Traf1, Traf3, Traf3ip2os1, Traf3ip3, Traf5, Trdmt1, Trib1, Trib2, Trim12c, Trim14, Trim32, Trim35, Trim37, Trim59, Trim8, Trip12, Trmo, Trmt10a, Trp53, Trp53bp2, Trp53cor1, Trp53inp1, Trpm7,
Trub1, Tsacc, Tsc22d2, Tshz1, Tspan4, Tspan5, Tssk6, Tst, Ttc17, Ttc39b, Ttc9c, Ttll7, Tuba1b, Tubb5, Tubg1, Tubgcp4, Tulp4, Tvp23b, Txlnb, Txn1, Txndc12, Txndc5, Uap1, Uba2, Uba1, Ubap2l,
Ubb, Ubc, Ube2a, Ube2b, Ube2g1, Ube2k, Ube2l3, Ube2n, Ube2w, Ube3a, Ubqln4, Ubr2, Ubr5, Ubtf, Uchl3, Ucp2, Ufsp1, Ugdh, Uimc1, Ulk2, Upf1, Upf3b, Uqcrb, Uqcrh, Uqcrq,
Uri1, Urm1, Uros, Usp10, Usp15, Usp3, Usp40, Usp44, Usp47, Usp51, Uspl1, Utp18, Utp3, Utp4, Vars1, Vav1, Vcpkmt, Vdac3, Vdr, Vegfa, Vezf1, Vgll4, Vim, Vmn2r29, Vps13b,
Vps35, Vps36, Vps37c, Blm, Vps52, Vps9d1, Vrk3, Vsig1, Wasf2, Washc4, Wasl, Wdr20, Wdr33, Wdr62, Wnk1, Wnt10a, Wnt6, Wsb1, Wtap, Xpo1, Xpo5, Xpot, Xrcc6, Xrn2, Yme1l1,
Ypel4, Yrdc, Ythdc1, Ythdf3, Ywhag, Ywhah, Zbed3, Zbed5-ps, Zbtb18, Zbtb32, Zbtb38, Zbtb8os, Zc3h12c, Zc3h15, Zc3h4, Zc3h6, Zc3h7b, Zc3hav1, Zdhhc21, Zdhhc5, Zeb2os, Zfand3, Zfand6, Zfhx3, Zfp106,
Zfp119b, Zfp143, Zfp202, Zfp207, Zfp219, Zfp229, Zfp276, Zfp296, Zfp322a, Zfp345, Zfp362, Zfp369, Zfp36l1, Zfp36l2, Zfp395, Zfp428, Zfp456, Zfp473, Zfp518a, Zfp52, Zfp553, Zfp574, Zfp608, Zfp62, Zfp703,
Zfp710, Zfp771, Zfp781a, Zfp783, Zfp821, Zfp825, Zfp827, Zfp939, Zfp942, Zfp943, Zfp945, Zfp984, Zfp994, Zfr, Zkscan1, Zkscan8, Zmat3, Zmiz1, Zmynd8, Znhit2, Zscan29
